Gene list: GOBP_POSITIVE_REGULATION_OF_GLUCONEOGENESIS
Species: Homo sapiens
Database: MSigDB 2026.2.Hs, GO biological process
Description: positive regulation of gluconeogenesis
Exact source: GO:0045722

Members (19):
- ARPP19 (cAMP regulated phosphoprotein 19)
- CREB1 (cAMP responsive element binding protein 1)
- CRY1 (cryptochrome circadian regulator 1)
- CTDSPL2 (CTD small phosphatase like 2)
- DDB1 (damage specific DNA binding protein 1)
- DGAT2 (diacylglycerol O-acyltransferase 2)
- FOXO1 (forkhead box O1)
- GCG (glucagon)
- MIR103A1 (microRNA 103a-1)
- MIR107 (microRNA 107)
- NNMT (nicotinamide N-methyltransferase)
- PPARGC1A (PPARG coactivator 1 alpha)
- PRKACA (protein kinase cAMP-activated catalytic subunit alpha)
- PRKAG1 (protein kinase AMP-activated non-catalytic subunit gamma 1)
- PRKAG2 (protein kinase AMP-activated non-catalytic subunit gamma 2)
- PRKAG3 (protein kinase AMP-activated non-catalytic subunit gamma 3)
- PTPN2 (protein tyrosine phosphatase non-receptor type 2)
- SIRT1 (sirtuin 1)
- SIRT7 (sirtuin 7)
